microRNA set: Ragulator complex
Species: Homo sapiens
Database: miEAA, miRPathDB GO Cellular component mature

microRNAs (1):
- hsa-miR-16-5p
